GO0005004 gpi linked ephrin receptor activity
Mus musculus, miEAA, miRWalk GO mature

microRNAs (8):
- mmu-let-7b-5p
- mmu-miR-149-5p
- mmu-miR-17-5p
- mmu-miR-181a-5p
- mmu-miR-30e-5p
- mmu-miR-340-5p
- mmu-miR-34b-5p
- mmu-miR-7b-5p
